# proton-dependent oligopeptide secondary active transmembrane transporter activity

Organism: Canis lupus familiaris
Source: Gene Ontology annotations
Aspect: molecular function
Evidence codes: IEA electronic annotation

Enables the transfer of a oligopeptide from one side of a membrane to the other, up its concentration gradient. The transporter binds the solute and undergoes a series of conformational changes. Transport works equally well in either direction and is driven by proton movement.

Genes annotated directly (1):
- SLC15A1 (solute carrier family 15 member 1): enables, IEA

Identifier: GO:0005427
Synonyms: proton-dependent oligopeptide transporter activity
Parent terms: is a secondary active transmembrane transporter activity
